Compound: S-40503
Species: Homo sapiens
Database: Probes & Drugs

Targets (4):
- AR (androgen receptor): biochemical pActivity 7.58
- NR3C1 (nuclear receptor subfamily 3 group C member 1): biochemical pActivity 4.31
- NR3C2 (nuclear receptor subfamily 3 group C member 2): biochemical pActivity 4.85
- PGR (progesterone receptor): biochemical pActivity 5.47
